Organism: Xenopus laevis
Source: Alliance of Genome Resources disease annotations
Evidence codes: IEA electronic annotation

Associated genes (1):
- lrp5.L (LDL receptor related protein 5 L homeolog): implicated via orthology, IEA based on LRP5 (Hsa)

Disease: Worth syndrome
A hyperostosis that has material basis in a mutation in the LRP5 gene which results in increased bone density and bony structures located in palate.
Identifier: DOID:0080037
Synonyms: autosomal dominant endosteal hyperostosis; autosomal dominant osteosclerosis; autosomal dominant osteosclerosis, Worth type; autosomal dominant osteosclerosis, Worth type with torus palatinus; benign form of Worth hyperostosis corticalis generalisata with torus platinus; benign hyperostosis corticalis generalisata
Parent terms: is a autosomal dominant disease; is a osteopetrosis; is a hyperostosis; is a syndrome; is a osteosclerosis; is a Craniofacial Abnormalities
